Organism: Arabidopsis thaliana
Source: AGRIS AtRegNet

Confirmed direct targets, PMID 25533953 (5):
- ATCAD4 (GroES-like zinc-binding alcohol dehydrogenase family protein)
- C4H (cinnamate-4-hydroxylase)
- CYP98A3 (cytochrome P450, family 98, subfamily A, polypeptide 3)
- PAL4 (phenylalanine ammonia-lyase 4)
- IRX9 (Nucleotide-diphospho-sugar transferases superfamily protein)

Transcription factor: CBF4 (AT5G51990)
